NITRIC OXIDE
Homo sapiens, Probes & Drugs

Targets (5):
- GUCY1A1 (guanylate cyclase 1 soluble subunit alpha 1): activator; drug target
- GUCY1A2 (guanylate cyclase 1 soluble subunit alpha 2): activator; drug target
- GUCY1B1 (guanylate cyclase 1 soluble subunit beta 1): activator; drug target
- GUCY1B2 (guanylate cyclase 1 soluble subunit beta 2 (pseudogene)): activator; drug target
- IDO1 (indoleamine 2,3-dioxygenase 1): inhibitor
